asparagine transmembrane import into vacuole
Schizosaccharomyces pombe, Gene Ontology annotations

The directed movement of asparagine into the vacuole across the vacuolar membrane.

Identifier: GO:1990591
Parent terms: is a amino acid transmembrane import into vacuole; is a asparagine transmembrane transport
Aspect: biological process
Evidence codes: IMP mutant phenotype

Genes annotated directly (3):
- fnx1 (vacuolar amino acid transmembrane transporter Fnx1): involved in, IMP PMID:18503766
- fnx2 (vacuolar amino acid transmembrane transporter Fnx2): involved in, IMP PMID:18503766
- vba2 (vacuolar amino acid uptake transporter): involved in, IMP PMID:20944394
